Organism: Rattus norvegicus
Source: Rat Genome Database disease ontology annotations
Evidence codes: ISO sequence orthology

Genes annotated directly (1):
- Cacna1f (calcium voltage-gated channel subunit alpha1 F): ISO from CTD; ISO from OMIM; ISO from ClinVar PMID:11281458; 1 more

Disease: Aland Island eye disease
An eye disease characterized by fundus hypopigmentation, decreased visual acuity, nystagmus, astigmatism, myopia and defective darkness adaptation and has material basis in mutation in the CACNA1F gene.
Identifier: DOID:0050630
Synonyms: AIED; Forsius-Eriksson syndrome; Forsius-Eriksson type ocular albinism; ocular albinism, type II
Parent terms: is a X-linked recessive disease; is a retinal disease; is a Albinism
